# lobodontia

Organism: Mus musculus
Source: Alliance of Genome Resources disease annotations
Evidence codes: IEA electronic annotation

A tooth disease characterized by supernumerary cusps and a single pyramid-shaped molar root that has material basis in heterozygous mutation in the ASCL5 gene on chromosome 1q32. Canines and premolars may show a tritubercular structure or prominent cusp tips.

Associated genes (1):
- Ascl5 (achaete-scute family bHLH transcription factor 5): implicated via orthology, IEA based on ASCL5 (Hsa)

Identifier: DOID:0070690
Synonyms: multiple conical teeth; Odd Shapes of Teeth
Parent terms: is a autosomal dominant disease; is a Tooth Abnormalities
